Disease: Long QT Syndrome
Species: Homo sapiens
Database: DisGeNET, curated associations
UMLS: C0023976
Class: Disease or Syndrome

Associated genes (11):
- KCNE1 (potassium voltage-gated channel subfamily E regulatory subunit 1): score 0.70; CTD, GENOMICS_ENGLAND; 4 papers
- KCNQ1 (potassium voltage-gated channel subfamily Q member 1): score 0.70; CTD, GENOMICS_ENGLAND; 7 papers
- SCN5A (sodium voltage-gated channel alpha subunit 5): score 0.70; CTD, GENOMICS_ENGLAND; 10 papers
- KCNH2 (potassium voltage-gated channel subfamily H member 2): score 0.50; CTD; 19 papers
- RYR2 (ryanodine receptor 2): score 0.40; GENOMICS_ENGLAND; 1 papers
- KCNE2 (potassium voltage-gated channel subfamily E regulatory subunit 2): score 0.40; CTD; 3 papers
- SCN4B (sodium voltage-gated channel beta subunit 4): score 0.32; GENOMICS_ENGLAND; 1 papers
- KCNE3 (potassium voltage-gated channel subfamily E regulatory subunit 3): score 0.31; GENOMICS_ENGLAND; 1 papers
- CYP1A1 (cytochrome P450 family 1 subfamily A member 1): score 0.30; CTD; 1 papers
- POMC (proopiomelanocortin): score 0.30; CTD; 1 papers
- PTEN (phosphatase and tensin homolog): score 0.30; CTD; 1 papers
